# purine ribonucleoside catabolic process

Organism: Macaca mulatta
Source: Gene Ontology annotations
Aspect: biological process
Evidence codes: IEA electronic annotation

The chemical reactions and pathways resulting in the breakdown of any purine ribonucleoside, a nucleoside in which purine base is linked to a ribose (beta-D-ribofuranose) molecule.

Genes annotated directly (1):
- ENPP4 (ectonucleotide pyrophosphatase/phosphodiesterase 4): involved in, IEA

Further genes annotated to more specific terms (6):
- F7H566
- MAPDA (N6-Methyl-AMP deaminase)
- ADA2 (adenosine deaminase 2)
- PNP (purine nucleoside phosphorylase)
- XDH (xanthine dehydrogenase)
- ADA (adenosine deaminase)

Identifier: GO:0046130
Synonyms: purine ribonucleoside breakdown; purine ribonucleoside catabolism; purine ribonucleoside degradation
Parent terms: is a purine nucleoside catabolic process; is a ribonucleoside catabolic process; is a purine ribonucleoside metabolic process
Child terms with annotated genes: inosine catabolic process (3); adenosine catabolic process (4); guanosine-containing compound catabolic process (2)
